# establishment of spindle localization (GO:0051293)

Organism: Caenorhabditis elegans
Source: WormEnrichr library GO Biological Process AutoRIF Predicted zscore
Set type: genes predicted for the term from their co-expression with genes already linked to it

Genes (200):
mip-2, hrpk-1, egg-6, T22D1.5, fsn-1, gldi-5, ucp-4, F31B9.3, Y75D11A.3, tbp-1, W06B4.1, rpt-1, apx-1, cgh-1, F11A10.5, rcor-1, atx-3, npp-9, ZK616.5, memi-2, F14D7.2, puf-7, pie-1, R04D3.3, meg-3,
pal-1, prom-1, gras-1, daf-18, oops-1, neg-1, pup-2, skr-17, snpc-1.2, oma-2, memi-1, W05F2.3, wee-1.3, ari-1.4, C27D9.1, mel-26, picc-1, swah-1, set-17, tcab-1, fem-3, pdp-1, H04D03.2, ran-3, mex-6,
tdc-1, gon-14, trcs-1, wdr-5.3, ing-3, puf-5, gex-5, F14H3.5, C05C10.5, chin-1, R05H10.3, mes-1, cey-2, ZC53.1, tdpt-1, pos-1, mina-1, num-1, F07H5.10, sun-1, F31F6.2, F26G5.1, meg-4, Y18D10A.11, C02F12.8,
B0261.7, C42C1.8, wago-1, deps-1, C16C8.12, trcs-2, ent-5, xnd-1, F33E11.2, unc-71, gpd-4, tag-266, mrp-4, mbk-2, T01C3.3, sqv-5, abi-1, txdc-15, orc-1, gla-3, meg-1, zyg-11, uba-1, cbd-1, samp-1,
rnp-8, cdc-48.1, acs-13, F32D1.7, C27C12.3, sqv-7, edc-3, srdf-3, rml-1, Y50D4C.6, F41G3.6, T09B9.1, F35C11.5, ekl-5, K09E3.7, dnj-5, F55A11.7, mex-1, gyg-2, zif-1, puf-11, fbxa-170, cpb-3, usip-1, cey-3,
jmjd-2, cyb-2.2, larp-5, gld-3, cpna-3, mom-2, C50E3.5, Y73B6BL.23, ced-2, sup-17, pgap-1, cyb-2.1, lotr-1, wdr-4, F56C9.3, era-1, C48B4.9, zwl-1, puf-3, pak-2, pfn-1, meg-2, F48A11.4, F18A1.7, glp-1,
T12G3.6, inx-22, cdc-25.1, ifet-1, tbx-36, F55A12.5, ima-2, C50B6.3, gls-1, ptr-2, hxk-1, zipt-11, F19B10.5, dvc-1, eif-2A, fbxa-215, aka-1, hmg-20, ZK524.4, W08F4.3, dgtr-1, cpg-1, kin-4, rbg-3, pzf-1,
pgm-3, nemp-1, gpd-1, C04B4.2, sumv-1, F02E8.4, marc-3, memi-3, C01F1.6, tbc-20, puf-6, hop-1, ufd-3, spn-4, zipt-7.1, sip-1, ced-3, mex-5, F46B6.5, M01B12.4, egg-3, F23D12.2, air-1, R02F2.4, maco-1
